# PMC9580020-tx2c00131 Si 004.xlsx-Fig 5B data-TABLE S3 CORE GENE TARGETS HSF1 KOVACS ET AL HSF1

Organism: Homo sapiens
Source: Enrichr library Rummagene transcription factors
Set type: gene sets mined from supplementary tables of open-access papers
Resource: https://rummagene.com/

Genes (453):
ABCD1, ABHD11, ABHD16B, ABHD5, ABTB2, ACBD3, ACER2, ACOT7, ACSL3, ACTRT3, ACVR1B, ADGRB1, ADGRF4, ADM, AGAP1, AGGF1, AGTRAP, AHDC1, AHSA1, ALDH3B1, ALOXE3, ANK1, ANKAR, ANKRD11, ANKRD37,
ANXA11, AP4B1, APBA3, APP, ARID5B, ARL9, ARMC5, ASTL, ATF3, ATG7, ATP2C1, ATP6V0B, ATP8B1, AZIN1, BAG3, BAIAP2, BCL10, BCL2L1, BCL2L15, BCL6, BCO2, BDKRB1, BHLHE40, BRF2, C2CD3,
CABIN1, CACNA1A, CACNA1G, CACYBP, CAPRIN2, CAVIN3, CBS, CBY1, CCAR2, CCDC121, CCL20, CCN1, CCNO, CCT4, CCT7, CD44, CDC40, CDC42BPA, CDC42EP3, CDCA4, CELSR1, CENATAC, CES2, CFLAR, CGAS,
CHIC2, CHORDC1, CHP1, CHRNA5, CHST11, CHST3, CHTOP, CLK1, CLK4, CLTB, CMTM7, CNDP2, CNN2, COL2A1, COPS5, CPE, CPEB4, CPS1, CR1, CR1L, CREB5, CRYAB, CRYBA4, CRYM, CSRP2,
CTH, CTNNA2, CTNNBIP1, CYP4B1, DBP, DCLRE1B, DDX20, DEDD2, DGKE, DHRS3, DISC1, DNAJA1, DNAJA4, DNAJB1, DNAJB2, DNAJB4, DNAJB6, DNAJC24, DNAJC7, DRAM2, DSCAM, DTX2, DUSP1, DUSP10, DUSP2,
DUSP5, EDNRA, EFEMP1, EFHD2, EIF1AD, EIF2B5, EIF2S2, EIF5, EIPR1, ENGASE, ENTREP3, EPHA2, EPHX1, ESRRG, F11R, FBXL14, FBXO47, FEZ2, FGF18, FKBP4, FMNL2, FOS, FOSL2, FOXO1, FRS3,
FST, FTL, FXR1, GALNT10, GAP43, GCLM, GLUL, GLYCTK, GML, GNA15, GNB1, GNG12, GPATCH3, GPBP1, GPHRA, GPHRB, GPN1, GPR4, GREB1, GRIN2D, H2AX, HBEGF, HCN2, HEATR1, HEATR5B,
HIBCH, HIPK1, HK2, HMOX1, HNMT, HNRNPA2B1, HNRNPUL1, HOXA1, HRH1, HSD17B7, HSP90AA1, HSP90AA4P, HSP90AB1, HSP90AB3P, HSPA1A, HSPA1L, HSPA4, HSPA4L, HSPA8, HSPA9, HSPB1, HSPB2, HSPB8, HSPD1, HSPH1,
HYPK, IER5, IL1RAP, IL33R, IL7R, ILF2, INTS2, IQSEC1, ITGA5, ITPK1, JMJD6, JUN, KANK4, KBTBD8, KCNN1, KCNQ2, KCTD11, KDM4B, KIF26B, KLC1, KLF10, KLHL20, KLHL25, KLHL27, KLRC4-KLRK1,
KLRK1, LAMC1, LBH, LDAH, LGALS4, LGR6, LMNA, LRIF1, LRRC23, LRRC59, LTBP1, LTBP4, MACF1, MALL, MAN1A2, MAP2K2, MAP4K1, MARCHF4, MATCAP2, MBOAT7, MCEE, MEFV, METTL16, MICAL2, MITF,
MMRN2, MORC4, MORF4L2, MPND, MROH9, MRPL18, MRTFA, MS4A6A, MS4A6E, MSX1, MTAP, N4BP2L2, NAA16, NCAPH2, NDRG1, NDUFB4, NEDD4L, NFATC1, NFKB2, NFYC, NGF, NKIRAS2, NKRF, NNAT, NOCT,
NOP16, NOP58, NT5E, NUCB1, NUDC, NUDT4, NUDT9, NXT2, OBSCN, OSBPL1A, PAPOLA, PAQR4, PARP12, PARVB, PAX5, PCDH7, PCDHGA10, PCDHGA11, PCDHGA12, PCDHGA3, PCDHGA5, PCDHGA6, PCID2, PDE4DIP, PDGFA,
PDLIM5, PDZD2, PEA15, PGF, PHF8, PIGL, PIWIL2, PLA2G6, PLCD1, PLEK2, PLEKHA4, PLOD3, PLXNC1, PNMA8A, POLD4, POLR3GL, POLRMT, PPP1R15A, PRCC, PRDM10, PRKAG2, PRKCE, PRKCSH, PRKG2, PRRG4,
PRSS55, PRX, PTGES3, PTGS2, PTMS, PTPA, PTPN22, PTPRE, PTPRN2, QPCT, RAB10, RAB5C, RAI1, RALY, RANBP6, RANGAP1, RASSF9, RBBP5, RBM47, RBPMS, RCBTB1, REEP3, RGS12, RGS2, RHBDD1,
RHEBL1, RIN1, RND3, RNF103, RNF43, RPS27, RRAD, RSRC2, RUSC2, RXRA, RYBP, S100A13, S100A14, SACM1L, SARAF, SCARB2, SEC31A, SECISBP2, SERHL, SERHL2, SERINC4, SERPINE1, SERPINH1, SESTD1, SETD2,
SH3BGRL3, SIM2, SIPA1L3, SLC26A4, SLC35F3, SLC35F6, SLC4A10, SLC5A3, SLC9A3, SMARCC1, SNAP23, SOX13, SP140, SP140L, SPATA21, SPHK2, SPR, SPTAN1, SRGAP3, SRPK2, SS18L1, ST13, ST13P4, ST13P5, STIP1,
SUGT1, SUMF1, TBL1X, TBL1Y, TBX3, TCEAL9, TCP1, TENT5A, TEX19, TFPI, TJP3, TM2D3, TMEM161A, TMEM95, TMEM97, TMOD3, TMPRSS9, TNFRSF8, TNFSF14, TPD52L2, TPP1, TPT1, TPT1P8, TRA2B, TRIB1,
TRIML2, TRMT112, TRNP1, TSPYL2, TSPYL4, TUBB1, TUBD1, TULP2, TYW5, UBB, UBC, UBE2I, UPP1, USH2A, USPL1, VIPAS39, WDR26, WDR38, WHRN, WWP2, XDH, ZBTB41, ZC3HAV1, ZFAND2A, ZNF250,
ZNF385B, ZNF436, ZNF473

Study: PMC9580020
